Pathway: IL2-mediated signaling events
Species: Mus musculus
Database: NCI-Nature Pathway Interaction Database, Enrichment Map gene sets
Note: members projected from human orthologs

Genes (54):
Mapk11, Stat3, Stat5b, Mapkapk2, Jun, Myc, Jak1, Il2, Ptpn11, Pik3ca, Irs2, Rhoa, Il2ra, Hras, Gab2, Il2rg, Socs2, Mapk14, Irs1, Dok2, Stat1, Kras, Prkcb, Socs1, Fyn,
Socs3, Mapk3, Map2k2, Ikzf3, Shc1, Map2k1, Nras, Jak3, Stam2, Cdk2, Raf1, Mapk8, Stat5a, Pik3r1, Il2rb, Mapk1, Sos1, Fos, Ifng, Syk, Rasa1, Prkce, Cish, Bcl2, Stam,
Lck, Ptk2b, Mapk9, Grb2
